Amyotrophic lateral sclerosis
Rattus norvegicus, miEAA, MNDR mature

microRNAs (18):
rno-miR-1-3p, rno-miR-106b-5p, rno-miR-133a-3p, rno-miR-142-3p, rno-miR-142-5p, rno-miR-145-5p, rno-miR-146a-5p, rno-miR-146b-5p, rno-miR-155-5p, rno-miR-17-5p, rno-miR-19b-3p, rno-miR-206-3p, rno-miR-20a-5p, rno-miR-21-5p, rno-miR-223-3p, rno-miR-24-2-5p, rno-miR-24-3p, rno-miR-338-3p
